skeletal muscle fiber development (GO:0048741)
Danio rerio, FishEnrichr library GO Biological Process 2018

Set type: genes annotated to a Gene Ontology biological process

Genes (45):
myo18aa, cavin4b, nphs1, lmod3, klhl40b, klhl41a, inpp5ka, rbfox2, dok7b, dag1, plod2, myod1, myhz2, pbx4, selenon, pbx2, rbfox1l, klhl40a, ccdc78, scube3, klhl41b, six1a, six1b, ambra1b, chrna1,
myf5, ripor2, smo, myo18ab, mtm1, dmd, dmrt2a, nfixa, sil1, ambra1a, adss1, gdf6a, spry4, lgals2a, shha, mtmr12, actn2b, inpp5kb, tm4sf5, mybpc1
